Organism: Homo sapiens
Source: ChEA3 tissue library, innate immunity
Content: genes co-expressed with the factor in samples of this tissue

Co-expressed genes (300):
HACE1, UBA5, PCNX4, MATR3, PHF6, MTX3, ARL10, FAM169A, DYNC1LI2, ATP8A2, TMEM106B, ZFP14, IFT80, ZNF470, ATRX, FER, ZNF606, ZNF260, RCN2, SCRN3, PYGO1, CASD1, IFT172, SPATA6, SEPTIN7,
ABCA8, ST8SIA1, CEP97, ZNF292, ABI2, ZNF354C, NUCKS1, PSIP1, CLASP1, HLTF, SPAST, CEP290, FAT3, ZNF532, SCAI, ANKRD50, ZFHX4, FZD3, ARHGEF9, GLI3, WNK3, GPRASP3, DDHD2, TRMT11, PTPN11,
DENND5B, SOX4, DHX40, AKAP9, SCUBE2, TSPAN6, TTC3, WDR27, DDX6, FRRS1L, CETN3, SLC12A2, PLEKHG1, FNBP1L, RSBN1, KLHL7, RFX3, CDH20, CXADR, IFT81, NF1, PTPRG, CCDC102B, CLCN3, NSD3,
HMGN1, CAMK2D, ZNF84, CBX5, SUN1, MYEF2, ROBO2, RPRD1A, RP11-382A20.3, SRP9, AFDN, GAB1, ATAD1, QKI, TRIM2, DACH1, NFIB, CNTN4, GSK3B, ROBO1, GPC2, SCAMP1, MAP2, NUDT3, RUFY3,
ARK2C, SCRN1, GABRB3, SOX11, DZIP1, CNKSR2, APPBP2, ZNF558, EML5, FBXO45, AFAP1, MCC, PPP1R9A, NAP1L1, ZNF608, RFTN2, CANX, ERBB4, AS3MT, SYT16, ACBD5, BOD1L1, CADPS, ASXL3, ADAM22,
CEP89, NOVA1, MAP1B, LRRC4C, DAAM1, HACD3, PCYT1B, ADGRB3, POU3F2, BICD1, GPM6B, SPTBN1, PNMA2, ERC2, TTLL7, MAGI1, CFAP263, MBOAT2, TPR, PPP2R2B, KIAA1549, SCN3A, XKR4, TET1, CXXC4,
ANK2, CA10, CCDC177, ZFP30, SENP2, KIF3A, NCBP2, MSI2, PTPRZ1, SOX9, RAB6A, PHF14, SLAIN1, MYH10, ZIC3, KIF21A, PFN2, ELAVL2, PCDH7, KRAS, CDH2, NFIA, NBEA, GRIA3, CLVS2,
SEPTIN11, POU3F4, ADGRL3, TP53BP1, RBFOX2, ATP2B4, RP3-403A15.5, DOCK7, OGA, SGCB, IFT38, CASC3, AKAP6, ZKSCAN1, VGLL3, PCLO, ZNF711, PGAP1, ZBTB18, ENOX1, CACNG8, DCC, KIF5C, PCDHB2, DDAH1,
SLC35F1, MMP16, PREX2, MPDZ, MAGI3, SEPTIN2, SLC30A9, MAP6, IDS, ST6GAL2, ZNF181, TMTC4, GRIA4, KIF1B, ZEB1, PAK3, CSRNP3, SACS, PIP4K2B, ADGRL2, MAP9, YES1, NOVA2, WNT3, COL4A5,
MAST1, MCF2L, PCDHB10, FIGN, VANGL2, ENAH, DCX, TMEM47, CBX1, KIAA1549L, UNC5D, AP2B1, UBE3A, PEG3, CAMK4, EPB41L4B, THSD7A, TMEM178B, DCLK1, NMNAT2, PCDH15, SEMA6A, ZIC1, TMEFF1, CFDP1,
ZNF536, EGLN1, TMEFF2, KALRN, LRP2, CDC42BPA, CHL1, PIK3R3, SCHIP1, STOX2, CTNND2, MYT1L, SNAPC3, FLRT3, FBXW11, USP22, RUNX1T1, BTF3L4, CASK, GOLGA2P10, CECR2, TENM3, B3GALNT1, ZNF385D, PTK2,
FOXP2, PAX3, MAPK10, PTPRD, ZIC5, SETBP1, KATNAL1, MID1, MACROD2, DENR, NLGN1, KCTD3, SLC39A10, TCEA1P2, ZNF770, PPFIA2, TENM1, CNTN1, PCDH17, CACNA2D1, WASF3, BCL11B, TMEM14A, DPP10, LIFR

Transcription factor: ZNF678 (zinc finger protein 678)
